GO term: cardiac conduction
Species: Canis lupus familiaris
Database: Gene Ontology annotations
Description: Transfer of an organized electrical impulse across the heart to coordinate the contraction of cardiac muscles. The process begins with generation of an action potential (in the sinoatrial node (SA) in humans) and ends with a change in the rate, frequency, or extent of the contraction of the heart muscles.
Identifier: GO:0061337
Parent terms: is a regulation of heart contraction
Child terms with annotated genes: cell communication involved in cardiac conduction (18); regulation of heart rate by cardiac conduction (24); regulation of the force of heart contraction by cardiac conduction (1)
Aspect: biological process
Evidence codes: IBA biological aspect of ancestor; IEA electronic annotation

Genes annotated directly (2):
- SCN2B (sodium voltage-gated channel beta subunit 2): involved in, IBA
- KCNQ1 (potassium voltage-gated channel subfamily Q member 1): involved in, IEA

Further genes annotated to more specific terms (27):
- A0A8I3P4I4
- A0A8I3PYI8
- ACE (angiotensin I converting enzyme)
- CACNA1D (calcium voltage-gated channel subunit alpha1 D)
- CACNA2D1 (calcium voltage-gated channel auxiliary subunit alpha2delta 1)
- CACNB2 (calcium voltage-gated channel auxiliary subunit beta 2)
- CAV1 (caveolin 1)
- CTNNA3 (catenin alpha 3)
- DSC2 (desmocollin 2)
- DSG2 (desmoglein 2)
- DSP (desmoplakin)
- GJA5 (gap junction protein alpha 5)
- GJC1 (gap junction protein gamma 1)
- HCN4 (hyperpolarization activated cyclic nucleotide gated potassium channel 4)
- KCNA5 (potassium voltage-gated channel subfamily A member 5)
- KCNE2 (potassium voltage-gated channel subfamily E regulatory subunit 2)
- KCNE3 (potassium voltage-gated channel subfamily E regulatory subunit 3)
- KCNE5 (potassium voltage-gated channel subfamily E regulatory subunit 5)
- KCNH2 (potassium voltage-gated channel subfamily H member 2)
- KCNH6 (potassium voltage-gated channel subfamily H member 6)
- PKP2 (plakophilin 2)
- SCN10A (sodium voltage-gated channel alpha subunit 10)
- SCN1B (sodium voltage-gated channel beta subunit 1)
- SCN3B (sodium voltage-gated channel beta subunit 3)
- SCN5A (sodium voltage-gated channel alpha subunit 5)
- SLC9A1 (solute carrier family 9 member A1)
- TNNI3K (TNNI3 interacting kinase)
